Organism: Homo sapiens
Source: Enrichr library Virus-Host PPI P-HIPSTer 2020
Set type: human proteins that interact, or are predicted to interact, with a virus or viral protein
Resource: http://phipster.org/

Genes (45):
- SRC (SRC proto-oncogene, non-receptor tyrosine kinase)
- DAAM1 (dishevelled associated activator of morphogenesis 1)
- PFAS (phosphoribosylformylglycinamidine synthase)
- MEX3C (mex-3 RNA binding family member C)
- VARS1 (valyl-tRNA synthetase 1)
- ARHGEF4 (Rho guanine nucleotide exchange factor 4)
- VCAM1 (vascular cell adhesion molecule 1)
- MSN (moesin)
- LILRB1 (leukocyte immunoglobulin like receptor B1)
- CTNNB1 (catenin beta 1)
- GSK3B (glycogen synthase kinase 3 beta)
- HSP90AB1 (heat shock protein 90 alpha family class B member 1)
- HSPA5 (heat shock protein family A (Hsp70) member 5)
- ARHGEF11 (Rho guanine nucleotide exchange factor 11)
- FBXO11 (F-box protein 11)
- ESR1 (estrogen receptor 1)
- ENAH (ENAH actin regulator)
- RAPH1 (Ras association (RalGDS/AF-6) and pleckstrin homology domains 1)
- STAT1 (signal transducer and activator of transcription 1)
- PDE4D (phosphodiesterase 4D)
- YLPM1 (YLP motif containing 1)
- STAT3 (signal transducer and activator of transcription 3)
- SNRPE (small nuclear ribonucleoprotein polypeptide E)
- GRB2 (growth factor receptor bound protein 2)
- TARS1 (threonyl-tRNA synthetase 1)
- CD8A (CD8 subunit alpha)
- EP300 (EP300 lysine acetyltransferase)
- ARRB2 (arrestin beta 2)
- WASF1 (WASP family member 1)
- FMNL1 (formin like 1)
- EVL (Enah/Vasp-like)
- EZR (ezrin)
- TP53 (tumor protein p53)
- BAG3 (BAG cochaperone 3)
- NPM1 (nucleophosmin 1)
- DIAPH1 (diaphanous related formin 1)
- FN1 (fibronectin 1)
- FASLG (Fas ligand)
- SUMO2 (small ubiquitin like modifier 2)
- BRCA1 (BRCA1 DNA repair associated)
- ITGA4 (integrin subunit alpha 4)
- HSP90AA1 (heat shock protein 90 alpha family class A member 1)
- CDK2 (cyclin dependent kinase 2)
- SRPK2 (SRSF protein kinase 2)
- EGFR (epidermal growth factor receptor)

Gene list: Norovirus Hu/Norwalk/10051/2009/VNM protein p48 (gene: POL)
